increased circulating aspartate transaminase level
Mus musculus (genes given as human orthologs), Harmonizome dataset MPO Gene-Phenotype Associations

greater than normal concentration in the blood of this enzyme, which catalyzes the reversible transfer of an amine group from l-glutamic acid to oxaloacetic acid, forming alpha-ketoglutaric acid and l-aspartic acid; aids in diagnosis of viral hepatitis and myocardial infarction (Mammalian Phenotype Ontology, MP_0005343)

Link: http://www.informatics.jax.org/searches/Phat.cgi?id=MP:0005343
Set type: phenotype
Association: gene-phenotype associations from phenotyping studies of knockout mice
Measurement: association by various assays depending on phenotype

Genes (59):
ABCB4 AGL ANK1 AP3S2 ATP8B1 BBS5 BCR BMAL1 BPNT1 CD33 CEBPA CISD2 CLEC4G CRH CTH CYP1A1 DNM1L ELK4 ELMOD1 EPB41 FAH FPGS GALC GLMP GSTA4
H6PD HNF1A HNRNPD IL22 IL6R INHBB IQGAP2 KPNA1 LIF MPV17 NR0B2 NR1H3 NR1H4 OMA1 PHF20 PI4K2A PITPNA PPARG PRF1 RAB27A RDX RHBDD3 RNF7 SEPTIN8 SLC38A10
SLC5A10 SOD2 SRXN1 STX11 UACA UNC93B1 ZBTB20 ZDHHC13 ZMPSTE24
